# a-ABIN1 (TNIP1)

Organism: Homo sapiens
Source: Harmonizome dataset NURSA Protein Complexes
Set type: protein complex
Association: protein-protein complex associations by identification of protein in complex recovered using IP-MS
Measurement: protein complex by immuno-precipitation followed by mass spectrometry

Genes (426):
EIF3B, LTA4H, CUL5, LGALS8, ILF2, PKM, SYNE1, IGF2BP2, FHL3, ALDH2, SUCLG2, C3, IDH3A, ARCN1, ACAT1, CCDC9, ZNF516, DDX3Y, PPP1R12A, ANXA2, COPG1, GOT2, HNRNPD, IDH2, PAICS,
PLIN3, PLOD3, PDCD6IP, HK1, RARS1, HNRNPL, DSG1, MYO18B, NPM1, FN1, DHX30, FH, FLNB, NUCLEOLIN, ATP1A2, TPM2, EIF3G, ACTC1, ERLIN1, TPD52L2, SPAG17, NAXE, VCP, CYB5R3, NLRC3,
CKB, CLTCL1, TTN, RBMX, MTHFD1, EIF3M, RPS27A, PSMD3, PSMC1, SERPING1, HSPB1, AHNAK, HSPA4L, ATIC, CTNNB1, DCXR, U2AF1, AHCY, EPRS1, HNRNPU, TRIM28, DDX17, IGF2BP1, ALDH18A1, PEBP1,
ALDOA, ELAVL1, UGDH, DARS1, AIFM1, RBMXL1, CFB, CSE1L, RPS9, TUBB, GAPDH, SF3B3, MYBBP1A, AK3, NUP93, ACTB, DNAJA1, NUDC, GOT1, COPA, RPL13, ALDH1B1, SFXN3, FDXR, HNRNPM,
EIF3A, ALDH4A1, RPS8, KPNA1, XRCC6, PRMT1, PDXDC1, RPS3A, SLC2A14, MYO6, DHX15, YWHAZ, LDHB, XPO1, ACTBL2, IPO9, CDC37, ACLY, HNRNPA2B1, LAP3, NSF, GFPT1, CALU, CALR, PRPF8,
AKR7A2, HNRNPA3, ILF3, MARS1, HNRNPC, SF3B2, SLC3A2, LMNB1, PRDX1, GLOD4, ACAA2, HSPD1, PZP, RPLP0, PRRC2A, TUBA1B, SHMT2, CCT7, HSPA6, ITIH4, ATP1A1, PCK2, ACSL4, QARS, HNRNPH2,
SPATA16, PSMC5, IQGAP1, RPSA, SULT1A3, ACTN4, EEF1A2, EFTUD2, TGM4, AKR1C2, SF3B1, DDX5, CAD, PRKDC, HNRNPDL, ACTR3, CLTC, CCT6A, PSMC2, TRMT2A, UBA1, PGD, HSPA8, HSP90B1, IARS1,
CHMP4B, RPS3, PHGDH, ENO2, MAGEB6, RALGAPA2, GLRX3, IPO4, PYCR1, MTTP, TNIP1, PSMA5, HSP90AA1, USO1, CS, AIMP1, IGF2BP3, PCMT1, YBX1, MDH1, HNRNPH1, LDHA, PLA2G4A, TUBB3, PDIA4,
GARS1, RABGGTA, HMGB1, GTF3C1, CALD1, HNRNPUL2, NAT10, NFKB2, HSP90AB1, YWHAE, NPEPPS, FLNA, HSPH1, DSP, TKFC, GSPT1, TALDO1, ACSL5, ESD, MPRIP, ERO1A, GALK1, EIF4A1, COPB1, PDIA3,
TCP1, MRPS22, IPO5, SLC25A3, CAPZB, PDHB, NDRG1, NQO1, HPD, CCT4, XPOT, PRKCSH, UBAP2L, IPO7, ACADM, YWHAB, PCBP2, FSCN1, CLIC1, SPTAN1, CNP, VCL, CPSF1, DPP3, HNRNPR,
HNRNPA0, TPM3, SULT1A1, ENO1, EEF2, APRT, VAT1, PUM3, P4HB, PUF60, RALY, ANXA6, PGK1, GPI, GSR, CBR1, CCT2, SFPQ, PRMT5, RANBP1, RANBP2, HNRNPA1, MAT2A, PFAS, ACY1,
EEF1A1, P4HA1, GCN1, PSMB5, HNRNPH3, KPNB1, HIBADH, GDI2, LARS1, AIMP2, YWHAH, TKT, HSPA5, RPS2, APEH, PPP2CA, ACADVL, NFKB1, MYH9, CTSB, IQGAP2, ANXA4, PSMC6, RNH1, XRCC5,
PSME2, TUFM, C1QBP, SNRNP200, PSMD11, IDH1, EEF1D, CAND1, ACO2, AARS1, KARS1, EIF2S1, EIF6, TUBB6, TPM1, PSMA6, PCNA, DAP3, AKR1C3, EEF1B2P3, VIM, CPNE1, ITIH2, COPG2, PDIA6,
ACOT7, LRPPRC, PDLIM1, HSPA9, SYNCRIP, TPI1, PRMT8, STIP1, TUBB2B, RPS4X, OTUB1, SLC2A1, PSMB6, CPPED1, HNRNPK, MATR3, PPM1G, ETFB, ATP1A3, MUC2, ZFR, DNAJA3, ST13, ANXA5, RAB1B,
MDH2, HSPA1L, PGAM1, PLEC, ZNF326, TUBA3E, EPPK1, TARDBP, ATAD3B, LMNA, TSN, HSPA4, AKR1B10, EEF1G, SQSTM1, DHX9, HNRNPF, ACTR2, ENO3, TUBB4B, NACA, PRDX6, ATP5F1B, ATP5F1A, ECHS1,
TF, DDX21, ATAD3A, MCM3, PLOD1, PLPBP, PON2, PRDX2, YBX3, PSAT1, HSD17B4, COPB2, PC, CAPZA1, HSPA1B, RPS6KA3, HK2, ACTA1, RUVBL1, TPM4, HADHB, CAP1, EIF3F, ISYNA1, YWHAQ,
PSMA3, DCD, DBT, ALYREF, CCT3, FGG, SEC16A, EIF4A2, FASN, IMPDH2, CCAR2, ACTN3, BCKDHA, HNRNPAB, SAE1, CCT5, HADHA, TLN1, WDR1, ANP32A, CBX3, NDUFS2, HYOU1, GMPS, SPTBN1,
PSMD2
